# PCNA complex

Organism: Gallus gallus
Source: Gene Ontology annotations
Aspect: cellular component
Evidence codes: IBA biological aspect of ancestor; IEA electronic annotation

A protein complex composed of three identical PCNA monomers, each comprising two similar domains, which are joined in a head-to-tail arrangement to form a homotrimer. Forms a ring-like structure in solution, with a central hole sufficiently large to accommodate the double helix of DNA. Originally characterized as a DNA sliding clamp for replicative DNA polymerases and as an essential component of the replisome, and has also been shown to be involved in other processes including Okazaki fragment processing, DNA repair, translesion DNA synthesis, DNA methylation, chromatin remodeling and cell cycle regulation.

Genes annotated directly (1):
- PCNA (proliferating cell nuclear antigen): part of, IBA; IEA

Identifier: GO:0043626
Synonyms: PCNA homotrimer; proliferating cell nuclear antigen complex
Parent terms: is a DNA polymerase processivity factor complex; is a nuclear protein-containing complex
